Methylbenzethonium chloride CTD 00000197
Homo sapiens, Enrichr library DSigDB

Set type: genes related to a drug: targets, kinase assay hits, perturbation signatures and literature links
Resource: http://tanlab.ucdenver.edu/DSigDB/DSigDBv1.0/

Genes (35):
ABCB1 APAF1 AVPR1A CASP3 CASP9 CCL2 CCL3 CCL4 CCL5 CFTR CHRM4 CXCL8 DRD1 GNA15 HCRTR1 HSP90AA1 IL6R KPNB1 MC4R MDM2 MDM4 MITF OPRD1 OPRM1 OXTR
PAX8 PPP1CA RAD52 SNUPN TAAR1 TDP1 TP53 UBE2N USP1 VEGFA
